# 19797726-SuppTable1a

Organism: Homo sapiens
Source: Harmonizome dataset GeneSigDB Published Gene Signatures
Set type: PubMedID
Association: gene-PubMedID associations by PubMedID of publication reporting gene signature
Measurement: association by data aggregation

Genes (129):
ABCB4, ABLIM1, ADD3, AFF3, AIRIM, ANP32B, ATOSA, ATP2A3, BACH2, BANK1, BCL11A, BEND5, CASP2, CCDC57, CCR6, CD180, CD19, CD1C, CD22, CD37, CD52, CD79A, CD79B, CHMP7, CIRBP,
CNOT7, CRLF3, CYFIP2, DDX17, DEF6, DGKA, EEF2, EIF3L, EIF4B, EPB41, EPHX2, ESYT2, FAM117B, FAM30A, FBL, FBXO21, FBXO38, FCER2, FCRL1, FCRLA, FOXO1, FOXP1, GAPT, GNG7, GPN1,
GPR18, HNRNPA1, HNRNPM, HOOK1, HP1BP3, ICAM3, IFT46, IL16, JMJD1C, KLHL14, LUC7L2, MALSU1, MALT1, MAU2, MBD4, MEF2C, MOB3B, MRTFB, MS4A1, MTREX, MYCBP2, NAP1L1, NIBAN3, OFD1, OXCT1,
PABPN1, PAX5, PHACTR1, PIK3C2B, PLAG1, PLEKHF2, PLPP5, PNISR, PNN, POLR3E, PPP1CC, PPP4R3A, PRKCB, PRKD2, QRSL1, RABEP2, RABGAP1L, RACK1, RALGPS2, RASGRP2, RBBP4, RBM38, RBM6, REV1, RIPOR2,
RNF44, RPL15, RPL37, RPL38, RRS1, SCN3A, SEPTIN1, SF3B1, SFPQ, SH3YL1, SLTM, SMARCE1, SNORD50B, SYTL1, TBC1D4, TBL1X, TCL1A, TIAM2, TMSB15A, UBE2D2, UBE2G2, UBTF, VPREB3, YTHDC1, ZBTB18,
ZCCHC7, ZNF395, ZNF573, ZNF770

Study: PMID:19797726
Link: http://genesigdb.org/genesigdb/signaturedetail.jsp?signatureId=19797726-SuppTable1a
